Organism: Homo sapiens
Source: Harmonizome dataset HuBMAP ASCT+B Annotations
Set type: cell type
Association: gene-cell type associations from curated genetic association studies
Measurement: association by various assays and literature curation

Genes (7):
CD247, NKG7, CD3G, GNLY, CD96, GZMA, RUNX3

Gene set: Kidney_CT1_Natural Killer T Cell
Link: http://purl.obolibrary.org/obo/CL_0000814
